GO term: regulation of apoptotic process
Species: Rattus norvegicus
Database: Gene Ontology annotations
Description: Any process that modulates the occurrence or rate of cell death by apoptotic process.
Identifier: GO:0042981
Parent terms: is a regulation of programmed cell death
Regulates: regulates apoptotic process
Child terms with annotated genes: regulation of muscle cell apoptotic process (152); regulation of myeloid cell apoptotic process (35); regulation of glial cell apoptotic process (18); positive regulation of apoptotic process (701); negative regulation of apoptotic process (1059); regulation of neuron apoptotic process (353); regulation of apoptosis involved in tissue homeostasis (2); regulation of apoptotic process in bone marrow cell (6); regulation of compound eye retinal cell apoptotic process (1); regulation of epithelial cell apoptotic process (56); regulation of myofibroblast cell apoptotic process (3); regulation of fat cell apoptotic process (2); regulation of apoptotic process involved in development (15); regulation of leukocyte apoptotic process (109); regulation of anoikis (21); regulation of fibroblast apoptotic process (21); regulation of endothelial cell apoptotic process (70); regulation of mesenchymal cell apoptotic process (16); regulation of apoptotic signaling pathway (463)
Aspect: biological process
Further genes annotated only to more specific terms: 1489
Evidence codes: IBA biological aspect of ancestor; IDA direct assay; IEA electronic annotation; IMP mutant phenotype; ISO sequence orthology; ISS sequence or structural similarity; TAS traceable author statement

Genes annotated directly (26):
- Actn4 (actinin alpha 4): involved in, IMP PMID:16014575
- Acvr1c (activin A receptor type 1C): involved in, IDA PMID:11084022
- Agt (angiotensinogen): acts upstream of or within, ISO | involved in, IDA PMID:24168260; IBA
- Bcl2l1 (Bcl2-like 1): involved in, IDA PMID:12515824; IEA
- Bcl2l11 (Bcl2-like 11): acts upstream of or within, ISO | involved in, ISO
- Birc7 (baculoviral IAP repeat-containing 7): acts upstream of negative effect, ISO
- Creb1 (cAMP responsive element binding protein 1): involved in, IDA PMID:12939230
- Dynap (dynactin associated protein): involved in, IBA; ISO
- Fas (Fas cell surface death receptor): involved in, IMP PMID:16582846
- Gja1 (gap junction protein, alpha 1): involved in, IMP PMID:17761141
- Igf2r (insulin-like growth factor 2 receptor): involved in, IMP PMID:16825605
- Madd (MAP-kinase activating death domain): involved in, IBA; ISO
- Naip6 (NLR family, apoptosis inhibitory protein 6): acts upstream of negative effect, ISO | involved in, IBA
- Nol3 (nucleolar protein 3): involved in, TAS PMID:12753927; IEA
- Ppif (peptidylprolyl isomerase F): involved in, IDA PMID:15233627
- Rara (retinoic acid receptor, alpha): involved in, IDA PMID:12186877
- Rps3 (ribosomal protein S3): involved in, IMP PMID:20605787; ISO
- Sdf2l1 (stromal cell-derived factor 2-like 1): acts upstream of or within, IMP PMID:23444373
- Sell (selectin L): involved in, IDA PMID:18054560
- Serbp1 (Serpine1 mRNA binding protein 1): involved in, IDA PMID:14988380
- Sh3kbp1 (SH3 domain-containing kinase-binding protein 1): involved in, TAS PMID:11152963
- Slk (STE20-like kinase): involved in, IBA; ISO
- Sox9 (SRY-box transcription factor 9): involved in, ISS
- Tnfrsf1a (TNF receptor superfamily member 1A): involved in, IMP PMID:20967881
- Tp53 (tumor protein p53): acts upstream of or within, ISO | involved in, IBA
- Xiap (X-linked inhibitor of apoptosis): acts upstream of negative effect, ISO

Genes annotated directly: involved in, IBA (17):
Anp32a, Anp32b, Anp32e, Clu, Dynapl1, Hip1r, Jak2, Jak3, Naip5, Pink1, Tp63, Usp17l8, Usp17la, Usp17la2, Usp17lh, Usp36, Usp42

Genes annotated directly: involved in, ISS; IEA; ISO (4):
Brms1, Hsp90aa1, Pax8, Tomm70

Genes annotated directly: involved in, IEA; ISO (16):
Bcl2l2, Ikzf3, Rassf6, Birc3, Cxcl10, Sirt1, Khdrbs1, Hs1bp3, Traf2, Trim24, Irf3, Bax, Tardbp, Nop53, Birc2, Mcl1

Genes annotated directly: involved in, ISO (26):
Acer2, Akt1s1, Alpk2, Apoe, Arrb1, Bag6, Bcl3, Bex1, Bik, Cited1, Creb3, Ddx42, Ets1, Fbxo10, Gsk3b, Lrp8, Nae1, Pax2, Pdcd5, Phlpp1, Plk5, Prdx2, Rbm25, Rln1, Rsl1d1,
Stk26

Genes annotated directly: involved in, IEA (64):
- Bcl2l10 (Bcl2-like 10)
- Traf1 (TNF receptor-associated factor 1)
- ENSRNOG00000066670
- Dffa (DNA fragmentation factor subunit alpha)
- Hnrnpk (heterogeneous nuclear ribonucleoprotein K)
- Casp9 (caspase 9)
- Bcl6 (BCL6, transcription repressor)
- Traf4 (Tnf receptor associated factor 4)
- Fadd (Fas associated via death domain)
- Rps3l1 (ribosomal protein S3 like 1)
- Ppp1r13b (protein phosphatase 1, regulatory subunit 13B)
- Bok (BCL2 family apoptosis regulator BOK)
- Card9 (caspase recruitment domain family, member 9)
- Tnfaip8 (TNF alpha induced protein 8)
- Atf4 (activating transcription factor 4)
- Nos1 (nitric oxide synthase 1)
- Casp8 (caspase 8)
- Bcl10 (BCL10, immune signaling adaptor)
- Bcl2a1 (BCL2-related protein A1)
- Caap1 (caspase activity and apoptosis inhibitor 1)
- Pea15 (proliferation and apoptosis adaptor protein 15)
- Agtr2 (angiotensin II receptor, type 2)
- Bak1 (BCL2-antagonist/killer 1)
- Cradd (CARD and death domain containing adaptor protein)
- Apaf1 (apoptotic peptidase activating factor 1)
- Sirt2 (sirtuin 2)
- Tnfaip8l2 (TNF alpha induced protein 8 like 2)
- Lrp6 (LDL receptor related protein 6)
- Traf3 (Tnf receptor-associated factor 3)
- Tnfaip8l1 (TNF alpha induced protein 8 like 1)
- Bcl2l14 (Bcl2-like 14)
- Atg7 (autophagy related 7)
- Dapk1 (death associated protein kinase 1)
- Dedd (death effector domain-containing)
- Casp1 (caspase 1)
- Nod2 (nucleotide-binding oligomerization domain containing 2)
- Tp53bp2 (tumor protein p53 binding protein, 2)
- Casp4 (caspase 4)
- Nlrp1a (NLR family, pyrin domain containing 1A)
- Bcl2l12 (Bcl2 like 12)
- Nos3 (nitric oxide synthase 3)
- Card6 (caspase recruitment domain family, member 6)
- Nos2 (nitric oxide synthase 2)
- Cflar (CASP8 and FADD-like apoptosis regulator)
- Hrk (harakiri, BCL2 interacting protein)
- Casp12 (caspase 12)
- Ripk2 (receptor-interacting serine-threonine kinase 2)
- Bcl2l13 (Bcl2-like 13)
- Notch1 (notch receptor 1)
- Dedd2 (death effector domain containing 2)
- Dlg5 (discs large MAGUK scaffold protein 5)
- Traf5 (TNF receptor-associated factor 5)
- Tnfaip8l3 (TNF alpha induced protein 8 like 3)
- Card14 (caspase recruitment domain family, member 14)
- Traf6 (TNF receptor associated factor 6)
- Bcl2l15 (Bcl2-like 15)
- Nlrp1b (NLR family, pyrin domain containing 1B)
- Casp2 (caspase 2)
- Sphk1 (sphingosine kinase 1)
- Card10 (caspase recruitment domain family, member 10)
- Card11 (caspase recruitment domain family, member 11)
- Nod1 (nucleotide-binding oligomerization domain containing 1)
- Atf5 (activating transcription factor 5)
- Sphk2 (sphingosine kinase 2)

Genes annotated directly: acts upstream of or within, ISO (25):
- Lcmt1 (leucine carboxyl methyltransferase 1)
- Msx2 (msh homeobox 2)
- Ctnnb1 (catenin beta 1)
- Alx3 (ALX homeobox 3)
- Lox (lysyl oxidase)
- Frs2 (fibroblast growth factor receptor substrate 2)
- Ntf3 (neurotrophin 3)
- Myc (MYC proto-oncogene, bHLH transcription factor)
- Umodl1 (uromodulin-like 1)
- Gli3 (GLI family zinc finger 3)
- Sarm1 (sterile alpha and TIR motif containing 1)
- Malt1 (MALT1 paracaspase)
- Esr1 (estrogen receptor 1)
- Alx4 (ALX homeobox 4)
- Tgfb2 (transforming growth factor, beta 2)
- Hip1 (huntingtin interacting protein 1)
- Egr1 (early growth response 1)
- Skp2 (S-phase kinase associated protein 2)
- Ift57 (intraflagellar transport 57)
- Il6 (interleukin 6)
- Lrp5 (LDL receptor related protein 5)
- Kpna1 (karyopherin subunit alpha 1)
- Tnfrsf4 (TNF receptor superfamily member 4)
- Gls2 (glutaminase 2)
- Bad (BCL2-associated agonist of cell death)

Genes annotated directly: involved in, ISS; ISO (9):
Akt1, Apex1, Nf2, Plscr3, Ripk3, Rtkn, Tgm2, Tox3, Zbtb7a

Genes annotated directly: acts upstream of or within, ISO | involved in, IEA (5):
Bcl2, Bid, Nlrc4, Pycard, Sfrp2

Shown not to apply (1):
Fank1
